# resistance to chemicals: increased (theopalauamide)

Organism: Saccharomyces cerevisiae S288C
Source: Saccharomyces Genome Database phenotype annotations

Genes whose perturbation gives this phenotype (1):
- MVD1 (diphosphomevalonate decarboxylase MVD1): conditional, classical genetics, semi-permissive temperature (30°C) PMID:19349972

Parent terms: is a resistance to chemicals: increased
